PFOCR Pathway Figure Associations 2023
Organism: Homo sapiens
Source: Harmonizome

PMC2966327__F5: AGA, GAK, RPSA, TRA
  SOS response gene network in P (Pathway Figure Optical Character Recognition, )
PMC2719943__F1: AGRP, MC4R, NPY, POMC, PRCP
  Reduced levels of neurotransmitter-degrading enzyme PRCP promote obesity (Pathway Figure Optical Character Recognition, )
PMC3107200__F8: ATM, ATR, GRP
  Chk2 and p53 Are Haploinsufficient with Dependent and Independent Functions to Eliminate Cells after Telomere Loss (Pathway Figure Optical Character Recognition, )
PMC2518687__S3: HPD, PC, PPY
  Total synthesis of rac-salinosporamide A (3) (Pathway Figure Optical Character Recognition, )
PMC2861144__F2: IGF1, IRS1, MTOR, RHEB, TSC1, TSC2
  Novel targets for the treatment of autosomal dominant polycystic kidney disease (Pathway Figure Optical Character Recognition, )
PMC3004266__F10: CDK1, FADD, FAS
  Active Cdk1/cyclin B1 complex on the extrinsic death pathway (Pathway Figure Optical Character Recognition, )
PMC3058357__F3: CD28, IL2, MTOR
  GRAIL and Otub1 regulation by the mTOR pathway controls naïve CD4 T cell proliferation (Pathway Figure Optical Character Recognition, )
PMC2909359__F8: CSF1R, DCT, FOXD3, ITK
  Interplay between Foxd3 and Mitf regulates cell fate plasticity in the zebrafish neural crest (Pathway Figure Optical Character Recognition, )
PMC3083963__F1: BDNF, GAB1, GRB2, SHE
  Brain-derived neurotrophic factor (BDNF) gene and stimulated intracellular signaling cascades after activation of tropomyosin-related kinase (Trk)B (Pathway Figure Optical Character Recognition, )
PMC2857099__F6: LTBR, RELB, TRAF2, TRAF3
  Proposed model for NFKB repression by TRAF3 in LTBR activation (Pathway Figure Optical Character Recognition, )
PMC2844426__F4: GRB2, MKNK2, NF1, PTPN5, RAF1
  Mutations in CHMP2B in Lower Motor Neuron Predominant Amyotrophic Lateral Sclerosis (ALS) (Pathway Figure Optical Character Recognition, )
PMC2650010__F2: MAP4K3, MLST8, MTOR, RHEB, TSC1, TSC2
  Akt-dependent and independent mechanisms of mTOR regulation in cancer (Pathway Figure Optical Character Recognition, )
PMC2776288__F3: TAB1, TRAF2, XIAP
  Crosstalk between apoptosis and NFKB signaling by IAP-antagonist (Pathway Figure Optical Character Recognition, )
PMC3021097__F2: APC, CA1, GC, ITPKC
  Functional significance of itpkc_3 on ITPKC mRNA and Ca2+/NFAT pathway (Pathway Figure Optical Character Recognition, )
PMC2921274__F4: FYN, LCK, PTEN, RHOA
  Eph receptors and ephrins in cancer: bidirectional signaling and beyond (Pathway Figure Optical Character Recognition, )
PMC2686112__F1: CUL2, EGFR, F2, HIF1A, TGFA, VHL
  VHL gene complex targets hypoxia-inducible factors (HIF) for ubiquitin-mediated degradation (Pathway Figure Optical Character Recognition, )
PMC2234347__F2: EDEM1, EDEM2, EDEM3, OS9
  CNX/CRT cycle (Pathway Figure Optical Character Recognition, )
PMC1237076__F7: HIPK2, NLK, TAB1, WNT1
  Wnt-NLK pathway inhibits the activity of Myb family of proteins by two different mechanisms (Pathway Figure Optical Character Recognition, )
PMC2212359__F5: ATF2, ELK1, MYD88, TRADD, TRAF2, TRAF6
  HToll and TNFR-1 signaling pathways (Pathway Figure Optical Character Recognition, )
PMC3023213__F1: MTOR, PDK1, RICTOR
  Multiple substrates of the PI 3-kinase/Akt pathway mediate growth and metabolic signals in skeletal muscle (Pathway Figure Optical Character Recognition, )
PMC2254980__F4: ELOVL6, FAS, TG
  Contribution of de novo fatty acid synthesis to hepatic steatosis and insulin resistance: lessons from genetically engineered mice (Pathway Figure Optical Character Recognition, )
PMC3037729__F1: FOXO1, GSK3B, MTOR
  Interaction between PI3K/Akt and Wnt signaling pathways mediates diverse cellular effects through downstream messengers (Pathway Figure Optical Character Recognition, )
PMC2634968__F6: AJUBA, IRAK1, TIFA, TLR2, TLR4
  Identification of Potential Pathway Mediation Targets in Toll-like Receptor Signaling (Pathway Figure Optical Character Recognition, )
PMC2814418__F8: CD14, EBP, VDR
  VDR-dependent and auxiliary pathways that lead to deltanoid-induced monocytic differentiation of myeloid leukemia cells (Pathway Figure Optical Character Recognition, )
PMC156764__F1: FADD, MYD88, RELA, TNF, TRADD, TRAF6
  NEW EMBO MEMBER'S REVIEW (Pathway Figure Optical Character Recognition, )
PMC3185522__F3: IFNAR2, PRMT1, STAT1, TYK2
  HCV induces the over-expression of PP2Ac via an ER stress response pathway (Pathway Figure Optical Character Recognition, )
PMC2984459__F1: CD14, LBP, MYD88, STAT1, TLR4, TRAF6
  Schematic overview of Toll-like receptor (TLR)4 signaling pathway (Pathway Figure Optical Character Recognition, )
PMC2996094__F11: EGF, EGFR, IGFBP3, MTOR
  Proposed model of GF-mediated regulation of IGFBP-3 (Pathway Figure Optical Character Recognition, )
PMC3233485__F1: ATM, ATR, E2F1
  E2F1 can either promote either DNA repair or apoptosis in response to DNA damage, which should exert opposing effects on cell survival (Pathway Figure Optical Character Recognition, )
PMC1951772__F8: MTOR, PDK1, RICTOR
  PI3K activation by eIF2A kinases (Pathway Figure Optical Character Recognition, )
